Organism: Mus musculus
Source: miEAA, miRBase Seed family mature

microRNAs (1):
- mmu-miR-7679-5p

microRNA set: GGCUGGC
